Disease: developmental and epileptic encephalopathy, 15
Species: Homo sapiens
Database: GenCC gene-disease validity submissions
Identifier: MONDO:0014003

Genes (1):
- ST3GAL3 (ST3 beta-galactoside alpha-2,3-sialyltransferase 3): limited (autosomal recessive, Ambry Genetics); strong (autosomal recessive, Labcorp Genetics (formerly Invitae)) PMID:21907012 PMID:23252400
